Organism: Macaca mulatta
Source: Gene Ontology annotations
Aspect: biological process
Evidence codes: IEA electronic annotation; ISS sequence or structural similarity

Genes annotated directly (1):
- PTGER4 (prostaglandin E receptor 4): involved in, IEA; ISS

GO term: negative regulation of eosinophil extravasation
Any process that stops, prevents or reduces the frequency, rate or extent of eosinophil extravasation.
Identifier: GO:2000420
Parent terms: is a negative regulation of cellular extravasation; is a negative regulation of eosinophil migration; is a regulation of eosinophil extravasation
Regulates: negatively regulates eosinophil extravasation
